# sialic acid binding (GO:0033691)

Organism: Mus musculus
Source: miEAA, GO Annotations indirect mature

microRNAs (32):
- mmu-miR-10a-5p
- mmu-miR-10b-5p
- mmu-miR-126a-5p
- mmu-miR-181a-5p
- mmu-miR-190a-5p
- mmu-miR-24-3p
- mmu-miR-26a-5p
- mmu-miR-3064-3p
- mmu-miR-3065-5p
- mmu-miR-3072-3p
- mmu-miR-3102-5p
- mmu-miR-3110-5p
- mmu-miR-324-3p
- mmu-miR-339-5p
- mmu-miR-377-3p
- mmu-miR-421-3p
- mmu-miR-431-5p
- mmu-miR-432
- mmu-miR-466d-5p
- mmu-miR-466i-5p
- mmu-miR-466k
- mmu-miR-466l-5p
- mmu-miR-470-5p
- mmu-miR-471-3p
- mmu-miR-488-3p
- mmu-miR-5108
- mmu-miR-5125
- mmu-miR-669e-5p
- mmu-miR-690
- mmu-miR-706
- mmu-miR-758-3p
- mmu-miR-875-3p
